Organism: Homo sapiens
Source: Human Phenotype Ontology gene annotations

Genes with this phenotype in their diseases (1):
- CFAP54 (cilia and flagella associated protein 54): spermatogenic failure 98 (OMIM:621124, 1/3)

Genes in whose patients this phenotype was looked for and not seen (5):
- DNAH12 (dynein axonemal heavy chain 12): spermatogenic failure 100 (OMIM:621209, 0/11)
- AK9 (adenylate kinase 9): spermatogenic failure 89 (OMIM:620705, 0/5)
- ATG4D (autophagy related 4D cysteine peptidase): spermatogenic failure 101 (OMIM:621269, 0/4)
- CFAP57 (cilia and flagella associated protein 57): spermatogenic failure 95 (OMIM:620917, 0/5)
- NUP210L (nucleoporin 210 like): spermatogenic failure 97 (OMIM:621057, 0/1)

Phenotype: Low semen volume
Volume of semen in ejaculate below the lower limit of normal. This finding can be ascertained by semen analysis. Comment: Sperm are produced within the testis, in the process of spermatogenesis, then travel through the male reproductive tract (the seminiferous tubules, epididymis, vas deferens, prostate and urethra). As the sperm travel, seminal fluid is added from the seminal vesicles, prostate, testis and epididymis and periurethral glands. The function of the ejaculate is to transport sperm into the female genital tract and to provide a suitable environment for sperm survival during this transit.
Identifier: HP:6000135
Synonyms: Hypospermia
Parent terms: is a Abnormal male reproductive system physiology
